Organism: Mus musculus (genes given as human orthologs)
Source: Harmonizome dataset Allen Brain Atlas Adult Mouse Brain Tissue Gene Expression Profiles
Set type: tissue
Association: gene-tissue associations by differential expression of gene across tissues
Measurement: gene expression by in situ hybridization

High expression (1645):
ARHGEF19, ANKAR, ADGRF3, DAZ2, KIRREL1, NFYA, ELMO3, ENPP2, OCA2, ADGRA3, SYPL1, ACTR6, SNAPC4, CDT1, CDYL, ADGRG4, TAS2R39, GGACT, CARD9, CTNNA1, TAX1BP1, NPAT, ENTPD2, ADAM2, CD164,
CCDC54, FKBP9, F2RL3, PRXL2C, KAZALD1, TARS2, ETFRF1, MIDEAS, LRP5, CCR5, FANCM, FAM234A, FAM120A, CYSLTR1, C5orf52, ATP11A, ZCCHC8, SOX13, LIM2, SLC25A20, ECM1, NOTCH2, TMEM26, RANBP10, HSPA5,
CFAP65, ERLIN2, LAPTM4A, F11R, CST9L, MATN3, TNFRSF1A, NID2, ZNF691, C1orf115, PDGFB, CCDC157, C12orf60, ATAD2B, IGFBP7, TBC1D1, MAGEB1, PCF11, ESPNL, YAE1, BZW2, CKAP2, EPHX1, TMEM147, SOD3,
OR52D1, GNG5, CP, ARL3, LYPD3, ECH1, ZUP1, UNC13D, RAP2C, KLHL26, CLTB, ABCA4, RBP1, NELL1, EIF2A, USO1, CFAP263, PRR15, ICOS, LRFN4, NEDD1, LVRN, NDUFA7, PROSER1, TAX1BP3,
CORO2A, FBLN5, CFAP206, SLC35G1, HEPH, EPAS1, CCR3, WDR86, S1PR4, EPHB2, SPRY1, EVI2B, COL8A2, SDF2, ALKBH5, BMP6, MELTF, SLC12A2, TMEM72, ATG16L2, FADS3, CCPG1, C9orf78, NEMP1, TBXAS1,
TMEM232, LCP1, CFAP57, TRPM3, CREB5, NDP, GPR119, KCNE2, GAS6, C8orf82, CCL20, TULP1, TMEM205, MYO7A, IL6, TRPV4, ACE, ZNF764, NAAA, STXBP4, PHLDB2, SORBS3, XPA, OTUD6B, CA14,
SPAST, ACKR4, SPG11, HEMK1, IGF2BP2, SLC4A5, FXYD1, DNAJC19, EPM2A, ZNF217, BUB1, TMEM245, PBXIP1, SLC16A9, SIRT5, LDAF1, TBC1D2B, CEMIP, ADGRA2, PRXL2A, LIAT1, ELK3, SLC24A5, UNC13C, OTX2,
CTNND1, SYTL1, RBM8A, STEAP4, CPXCR1, TP53BP2, AXL, UBXN10, COX6B2, ACADSB, ACAA2, PSAP, IMPG2, NIBAN2, PDIA4, CYB561, TMEM95, IL6ST, FBN1, WLS, LOXL4, TRIM71, HOXD8, EGFL8, SEMA3B,
VCAM1, COX7A1, THYN1, TSPO, CDH17, CAB39L, PRRG3, PLK3, CLDN2, IQCE, CD74, PABIR1, NUP210, GP1BA, POLE2, SCX, PDK4, DDX60, PRR32, SLC26A2, NOL8, PHKB, VPS53, ADGRE1, ADORA2B,
HOXA9, TSSK3, PRELP, ECRG4, SSUH2, CENPU, ETV2, REX1BD, ZCCHC4, C1QTNF5, SSPOP, ADAMTSL5, CLDN1, INIP, RHOT2, ZZEF1, MFRP, PDIA6, LRRC1, ALDH6A1, UPF1, AQP1, PHPT1, SLC29A4, NCAPD2,
DAB2IP, ELOA, MGMT, BRS3, CNOT2, TPCN1, FZD4, SCNN1B, C15orf61, ERCC3, KL, ZNF174, PPP2R1B, FBXW8, ARMH1, ESM1, EPN3, SERPINH1, ENPEP, TRAF2, COLEC12, AQP5, RNF126, DHX40, EFEMP2,
NAT2, ALS2CL, PGPEP1, CA12, TBATA, MNMIP1, EPHX4, FOLR1, CD82, ZSWIM7, H1-2, SLAIN2, ANKMY1, BPHL, HPDL, TRNAU1AP, NDST1, MTHFD1L, NUAK2, FADS2, RNASET2, MOB1B, CFAP91, FKBP14, CRB2,
DCUN1D1, ING3, C1RL, GCM1, TINAGL1, MED4, CAPRIN1, CYBA, TBC1D9, MMP2, PARVA, SCUBE3, MRPL58, EMB, CROT, TMEM98, IBA57, SMPDL3A, CCDC60, PHACTR2, ITGB7, YIPF3, UCP2, MZB1, PCYT2,
R3HCC1L, METTL4, CSNK1G2, F13A1, HFE, ABHD2, RDH5, CDH3, FETUB, HECA, CFAP54, GRB7, C2orf42, RTEL1, WFDC2, SPATC1, STEAP1, BORA, ABRAXAS2, CASS4, CCR9, C5AR1, PSENEN, CCND3, EZR,
HPGD, MTHFR, INPP1, MIGA1, LRRC39, PDS5B, KCNK7, SLC22A14, TTR, TNS4, VASN, LOC100652824, NQO2, FMO5, SLC5A6, ACACB, RAB2B, KIAA1191, ATP5PD, ANKIB1, GOSR1, TEX12, CRTAP, IQCF1, MCOLN3,
ATRAID, F9, PTGDS, MRPL18, CLCA1, DISP1, TMEM237, FKBP7, FNDC3B, SLC31A1, MIOS, PTGIR, STARD13, PLPPR1, MGP, FBXO16, MMUT, STRA6, BCAR3, BGN, KPTN, LSM14A, TCF23, RASGRP4, SLC19A1,
MMP14, EDARADD, COL9A3, EXOSC6, OCLN, C5orf15, HIC1, NCR1, AMFR, RPL18A, ECM2, SLC2A5, MAPK1IP1L, FMO4, UBE2D2, NAALAD2, FRMPD1, SMPD1, ZC3H12B, DAAM2, DRC7, TPT1, SDS, COL4A4, ARHGDIB,
RAB11B, SLC39A12, RIBC1, PPIB, S1PR2, ETS1, ENG, C1QA, PRRG2, ODAD4, UQCR11, PLEKHG2, ALPL, NRXN1, FOXD1, NAF1, BFSP2, MXRA8, MOXD1, KYAT3, MTUS2, CFAP96, ALDH7A1, CPED1, CNN3,
DCAF4, CAMKMT, MRGPRX3, EPX, ARL11, MPHOSPH10, MARCHF8, CEP70, ARMH3, GPR150, DLX5, TCAIM, GM2A, RASSF9, BLVRB, CCDC13, S100A1, MAPK4, MARCHF3, DQX1, TCN2, TAS2R40, CGNL1, GJA8, SNTA1,
MMS19, AMOTL2, MYO1C, PATE2, GSTM5, CNOT8, TMEM100, MLLT1, NUDT9, BAX, PKD2, FOXR2, MPI, SOSTDC1, PSMD10, ANKRD33B, PAG1, TMEM108, BOLA3, ANAPC1, SMYD4, ZNF658, LIF, SLC25A19, MYO1D,
GRK1, HTR2B, ABHD4, MR1, ANXA9, ENTPD5, BRD2, ARHGEF5, LGALS3BP, SYNE2, SLC13A4, DPY19L4, LPAR2, MAN2B1, HELB, NME8, BAMBI, SOFU1, EMP1, CXCR6, ZNF383, DCLK1, XPO4, UBE2F, ZNF12,
UPP1, SYCE3, LYZ, OR11L1, ENPP6, GSTO1, FOXC1, FAP, OLIG2, MS4A1, RAD54L, SLC22A8, OR6K2, CCDC63, NDE1, SYNRG, PCOLCE, SGMS2, NPR3, S100A3, MRPS10, BRF1, TIMP3, POMC, PIGP,
PREP, CUL4A, MRPL1, FAF1, MRPS21, KANK2, IGFBP2, MITD1, GOLGA1, COL8A1, EFEMP1, LKAAEAR1, LAMB2, BCAM, PHF23, ITIH2, PDIA3, MRC2, CEP85, ANXA10, CFLAR, RUSF1, FOXH1, PCK1, SH2B1,
ALPK1, SFRP1, AOX1, ZNF474, FLJ22184, MAPK14, SATB1, POU2F3, GFM2, MRPL17, DPPA5, JHY, ACOX2, CFAP97, KLHDC8B, MAPK15, ARMC2, SLC27A1, MS4A3, NOL12, CCR1, CLMP, CTNNAL1, MYOM2, GSN,
FSTL3, SSRP1, ATP4A, SSH2, IP6K3, IGF2BP3, NWD1, CMTM8, ZFP69, TRPT1, TIE1, MIXL1, AAR2, ERBB3, SLC26A6, PDLIM4, PRDM9, LRIG2, C8B, CCR2, ZNF354C, TRIM6-TRIM34, ERCC6L, PYROXD1, STK3,
SLC25A30, ITGB5, C11orf97, ZBTB48, TEAD1, NCKAP1L, DBT, CYP1A2, CETN2, TRMT9B, EPCIP, HGFAC, GBP7, RFX2, COX10, NME3, NEU1, RCOR1, SLC33A1, SPTA1, NCSTN, DHTKD1, TRIML1, BBS9, TREML2,
SLC39A13, MORC4, TAS2R10, RBM15B, PLXNB2, EDA2R, SLC46A1, MSI1, DTX2, CXCR5, MFAP4, INPPL1, MYBBP1A, LRRC8A, TAS2R14, DELE1, CCR4, METTL23, SLC35B3, GPR45, ST13, CDNF, PRDX4, PTP4A2, TMEM177,
HOXC5, USP2, GJC3, NDST2, FGD4, HSF2, RHOG, ALKBH1, CASQ1, SVEP1, REG3A, FFAR4, PLEKHG6, TDRD9, CCDC117, UGT2B7, SYVN1, RBM38, COL1A1, ZNF454, ROBO4, CD48, SH2D4B, H2AC25, HOXB2,
COX6B1, TMPRSS6, ITGB8, ELOC, SLC36A3, GOLPH3, CYP8B1, SPEF1, ID1, NXNL2, FZD9, ZAN, WFIKKN2, SUV39H2, SGK1, PTPRH, LRRK1, LMX1B, TIPIN, IZUMO1, PKN3, OGFOD3, GNAT3, HS3ST1, HSD17B12,
ABCB8, BICC1, SH3BP1, MRGPRF, USP54, GLP2R, WBP4, TEK, MCM8, FZD2, CA2, P2RX7, NAT1, TLK1, NPC2, ACTL7A, TMEM101, PRLR, BMPR1A, ZKSCAN8, CD81, SLC25A17, STK39, PLD2, PDHA1,
STAP2, MRPL13, TRPC7, APOA2, IRF1, ANAPC13, LRRC26, PRPS1L1, ANAPC11, IDH3A, XCR1, ABCC1, SLC6A20, FAM110C, OR6B1, CENPF, ACE2, HIP1, RFC3, ZDHHC9, RNASE6, RAB19, SELENOP, ATOX1, INTS14,
OR2T1, GGH, EMX2, TYW5, TSTD1, REC8, FOXJ1, YRDC, NPHP4, ODAD1, ATP6AP2, ADCY10, ARHGEF2, ALDH2, CDK19, SHMT1, ADGRF2P, CCN5, SMAD7, ID3, PRPF4, LPAR3, GLTP, POLR3E, STXBP3,
CTNNB1, CAT, DGKK, AK8, ADA, PIK3CG, TAT, TKTL1, PRAM1, ZDHHC5, ITIH5, CCDC80, GLDN, OSBP, TMEM39B, HMGCS2, NAGPA, TMEM222, PSMD12, MED27, OR51S1, ACY3, ZNF488, CYP2U1, TIRAP,
CLEC14A, GJA3, XKR8, COL1A2, PTGFR, RASIP1, GPN2, SPARC, SULF1, SLC31A2, SSTR3, GUCA2A, BDKRB1, ALOX5AP, SLC16A4, NFAT5, MACROH2A2, TERT, KRT18, PIGF, OXLD1, TBC1D7, DTX1, UACA, PLIN4,
EIF2S3, HNRNPA2B1, PICALM, MED23, DHX38, TXLNA, RSPO4, EVC2, SLC75A1, NELFE, POMGNT1, CEP128, GATAD2A, ATAD2, SH2D1A, LOC152586, NUDT12, UBE2A, PLTP, KIF9, CNPY1, PPFIBP2, MSX1, CCNG1, RBM47,
KPLCE, GFPT2, ARF4, CST3, SAXO2, UBL5, LNX2, MEP1B, GPR174, SOD1, DAD1, ICMT, SREBF1, PTH1R, PLSCR4, DUSP13B, ATP2C1, MEX3A, RBMX, IQUB, TMC5, TALDO1, CLEC6A, HTR2C, OSGIN1,
SLC39A4, NAALADL2, GLUL, SOAT1, PHLDB1, MTA3, DNAJB4, DYNLRB2, OTUD4, GTF2E2, BDH2, SIK2, TMCO5A, DIPK1C, CD300E, EDAR, SLCO4A1, TNR, FBXO5, CCNO, TNS1, TSSK1B, TMEM208, STK4, TOR3A,
MROH7, DNAI4, EFCAB14, KLK7, FBRS, WWC2, CTSC, UVRAG, AGA, LOC81691, HIGD1B, CNNM3, ST6GALNAC2, PP2D1, TRAM1, STX19, KCNJ13, DHRS7, CYP4F22, H1-8, AKAP13, CBLC, LCA5L, GLIPR1L2, MPP7,
SCYL1, AAAS, PRSS33, RNF207, POC1A, IL1A, DNM1, TIMD4, DDAH2, REXO2, WDSUB1, PITX3, CDKAL1, HIPK3, GDF7, MED12, VPS9D1, SHBG, PCGF5, DDX3Y, ARHGEF12, ARID5A, TCP11X2, DUSP29, TMBIM1,
SPACA9, TEX46, STAC2, RPS10, STK32A, NFE2L1, ATP1A4, COL4A6, ESS2, RIPK1, MIPOL1, SSH1, CCDC85A, VAMP8, TICAM1, THBS1, SF3A1, FBN2, ERAP1, HBP1, PRPS2, ESAM, OGDH, PRKD3, C8orf74,
PLEKHG3, SIGLEC1, PHGDH, GAS2, AGPS, TAF6, LYSMD3, FRRS1, KLC3, FAM78A, ADCK2, TSEN54, ARHGAP25, RASSF8, ATL3, TGS1, TFB1M, CHID1, S1PR3, IL9R, SLC28A1, PSMD4, ZFP36L1, COL4A5, CES3,
TADA2A, RIN3, RAPGEF3, CBLB, CREB3L2, MRPL27, NCKAP5, FBXW10, CYTL1, ARPC1B, PTPRB, SCYL2, GCM2, TFAM, CILK1, CHCT1, CSRNP2, NRM, DDIT4, TPP1, HADH, ADAM29, SMARCA2, FABP2, TNFRSF12A,
SDR9C7, HS1BP3, KRT7, EFS, SUCLG2, KLHDC7A, HDAC1, GPR68, ASCC2, TXNL4B, NKAPL, TBC1D10A, GPR176, KAT2B, RLBP1, ADRB2, TSACC, PLA2G10, ITPK1, KIF16B, SLC43A1, INTS1, FBLN1, CKB, RASSF7,
TSPAN9, CDC34, FRAT2, LYAR, ARL13A, FBXO6, ATP7A, TTC21A, ZBTB35, APP, MICU3, PIEZO2, MAPKAPK2, ZNHIT6, RAI2, FAM110D, RHOBTB3, KIF1C, CNOT1, VWA3A, LSMEM1, FST, BBOF1, BANF1, MPPED2,
RHOD, PSD2, RFC2, OR52J3, RASA4, TUSC1, C18orf54, LTBP3, H2BC10, F5, SH3BP5, IKBIP, CMTM5, UNC119B, CD6, CARNS1, UBAP1, CWC22, GCA, TIMM44, SCARF1, TBXA2R, LRG1, TK1, NACA,
CFB, PIK3R6, NRTN, VGLL4, N4BP3, PLAGL1, ZNF780A, OOEP, EPPK1, FRMD4A, STRIP1, CCHCR1, PPP1R1B, ZFP28, THEM5, NAALADL1, STX18, PDGFA, DHX29, CTDSPL, COIL, DHX34, TAP1, SH3D19, RINL,
LRRC32, ZBTB26, STIL, PKHD1, TRIM3, CDKN3, NHS, TNS3, PAFAH2, SMCR8, HGH1, SLC9A5, SPAG16, ZFP36L2, OSR1, TOB1, GABRA6, ATP6V0A4, TOP3B, RMI1, MAFB, CCNI, CRYBG2, CIMIP6, GEMIN6,
NGDN, HP, MXD3, TSG101, COMMD5, BCO1, MLF1, ZNF175, APOM, ZNF267, CFH, TCP11L1, DNAH10, FLI1, MCTS1, MAD2L2, WDR43, RAB3IL1, RPGRIP1, SON, ACSM2A, ECE1, CYSRT1, CLIC6, NEMP2,
CLRN1, CCL13, S100A8, HNRNPF, JPT2, CD79A, PCGF1, TMEM154, F2RL1, MYH4, MRPL49, MOCS3, TNFSF12, PIR, RNF167, DENND4C, COL11A1, CHD9, INSR, DENND10, COL27A1, CALR, GPRC5C, FUCA1, LEPR,
LILRB3, DRAM2, CFAP53, KIF5B, TMEM52, DNM3, USP35, KLF3, GUSB, CEP295NL, TUBE1, LPAR4, TSPYL5, TNMD, H2AJ, SCAMP4, CALML4, TNS2, FNDC8, ACAD8, SEC11C, FAM241B, TNFSF13, EIF2B4, MORC1,
B2M, PHF21A, FGB, TMEM258, TBCD, OSBPL11, MYOD1, PARP2, LOC100129520, LARP7, P4HA2, ACTA2, TCAP, CTSA, ADAMTS4, VKORC1, ZNF580, CDHR1, ANGPT2, STK11, TRIR, SCPEP1, ABCD4, PAX9, MPPE1,
LRWD1, C3orf62, PIWIL4, ZNF717, GATA4, GARRE1, ETNK2, IL21, FREM1, CLIC3, TDRD5, CNST, DTNA, HMX2, DRC9, STK32B, TPH1, METRN, NHEJ1, P4HB, PIPOX, CLEC4D, IGFBP6, IL22RA1, PDGFRB,
ADGRG3, AGPAT2, PDLIM2, ELOVL7, METRNL, SULT1C2, CIDEB, PPARG, ANKRD60, SERINC2, PGLS, KDM5C, TMEM106C, SVBP, CNOT4, CD226, RGMB, HABP2, CTLA4, ADORA1, FNTB, NEK6, TAF1C, EIF3G, ANKS1A,
SLC16A1, ARAP1, PRRG4, DYNC2LI1, FCMR, IL13, RGS1, APOOL, CENPN, TNFRSF17, GNAS, TLR1, SGK2, ROM1, MEF2B, ZNF317, ST6GALNAC4, FCGRT, PROZ, SPATA18, FAHD1, STIM1, NFE2, DTYMK, C2orf68,
DCST1, AQP4, TRIM17, COMMD7, ENTR1, TEX47, CENPH, RCC1L, MRPS11, NNMT, OSM, MOV10, LPXN, PCIF1, TXN, COL5A3, GLUD1, DNAJC1, ACBD5, WDR36, BNIP1, PROCR, DNAH7, NEU4, ISY1-RAB43,
BLNK, FGD2, F11, SEPTIN9, AK3, PDPN, LATS2, RABEP2, LAG3, PIDD1, MYH14, CFD, SPRYD4, C2orf76, FOXI2, FSAF1, C16orf90, AP5B1, DSG1, APOE, RILP, CLEC16A, KDM8, ZNF438, BRPF1,
C1orf21, ABCG8, ZDHHC23, DNAAF2, NHLRC2, DVL2, BCL2L15, YBX3, PKD2L1, PSAT1, H2BC4, IMPA2, RHBDF2, SUMO3, SFT2D2, OR4D5, CYB5R1, HSPG2, CCL2, EXO5, RNF217, P2RY13, CCDC25, SLC20A2, NFATC1,
CFAP44, SLC4A2, ENAM, DCTPP1, CNTFR, STON1, ZNF559-ZNF177, TAAR2, UBE2T, COL15A1, SLC16A8, ACADS, LPAR5, SSTR5, PIN1, USH1C, CHCHD6, TAF4B, CUL3, CYYR1, CASP9, INCENP, DEPP1, OLFML1, OR4D6,
PAICS, GCKR, RYR1, ANKRD23, SLC16A11, TBC1D12, CRTC3, GRIN2C, RCBTB1, OR51B6, HIGD2A, TLR7, GUCA1B, CDK5RAP2, HNRNPH2, A2M, INO80C, ACO2, COL4A1, CPN1, CHLSN, KLK8, KIRREL3, CD22, CXCL12,
ICAM2, IRGM, LPCAT2, ITPRIPL1, PUS3, CPNE2, NEK2, SLC9B2, EEF1AKMT2, CA7, PHKG1, RPL28, PEX10, PCTP, SMC1B, WDR5B, CEP72, INO80, SFRP2, KRT5, CKM, AHCYL1, NUFIP1, GTPBP1, IFT88,
C16orf46, CPS1, CCDC174, CDK6, F2, TRAF5, RPA3, ADAMTS1, FBXW9, PPIG, CHCHD10, ACOT12, MAVS, AOAH, ACSS3, SMC3, DENND2B, ARHGAP33, GXYLT1, GFAP, C3orf38, RNF13, CLHC1, LOC646862, CFAP74,
GCC2, ANKRD13C, RMND1, IGFBPL1, FOXP3, ZC3H7B, PRSS22, MUC13, WASHC1, SPAG7, GRXCR2, FBXO46, MYH11, IFT52, TSPAN8, PIGM, G3BP1, APAF1, TMED9, BST1, KCNJ14, MYL9, ERBIN, SUSD6, KMT2A,
DSP, MYO1H, ZHX2, CASKIN2, ACADVL, CLDN6, SDF2L1, SBSN, PKN2, PGGT1B, ABHD3, MTUS1, SOS2, PLBD1, CYP27A1, HADHB, GPAM, TMEM181, FGF9, MED26, NOL11, CHRAC1, HOMER3, ZIC1, SNRNP40,
MCCC1, TSPAN33, ACVR1, ZHX1, C5orf34, SLC25A31, ZMYND10, CDKN1A, SLC26A11, WDR54, GRID2, MED13, TAS2R41, HSP90B1, CFAP298, CDC42BPG, COBLL1, CHST14, ST8SIA6, HPS4, LURAP1, SLC12A4, AIFM3, ASB11, THSD7A,
GCK, DIDO1, RNH1, ASIC1, KANK3, ACER2, MAN1A1, UCP3, EIF4A3, ABHD5, SLC25A13, NYX, HIF3A, MNS1, HAX1, FHIP1A, RPS27L, DNAJC3, SETD7, PLA2G7, KIF13B, CHGB, MSH4, ELAVL1, NME7,
RARRES2, CSRNP1, RFTN1, SPMIP8, BLTP2, CFL1, FSHB, MRPS24, DUSP5, H1-6, CAVIN2, ZFYVE1, VARS2, PNKP, ASXL1, PIP5K1B, AEBP1, INHBC, ZNF473, CTSV

Gene list: periventricular stratum of r5Co
